GO term: removal of superoxide radicals
Species: Sus scrofa
Database: Gene Ontology annotations
Description: Any process, acting at the cellular level, involved in removing superoxide radicals (O2-) from a cell or organism, e.g. by conversion to dioxygen (O2) and hydrogen peroxide (H2O2).
Identifier: GO:0019430
Synonyms: cellular detoxification of superoxide radicals; removal of O2-; removal of oxygen free radicals
Parent terms: is a superoxide metabolic process; is a cellular oxidant detoxification; part of cellular response to superoxide
Aspect: biological process
Evidence codes: IBA biological aspect of ancestor; IEA electronic annotation; ISS sequence or structural similarity

Genes annotated directly (9):
- SOD1 (superoxide dismutase 1): involved in, IBA; IEA; ISS
- APOA4 (apolipoprotein A4): involved in, IEA
- SOD3 (superoxide dismutase 3): involved in, IBA; IEA
- SOD2 (superoxide dismutase 2): involved in, IEA
- CCS (copper chaperone for superoxide dismutase): involved in, IBA
- CYGB (cytoglobin): involved in, IEA
- PRDX2 (peroxiredoxin 2): involved in, IBA
- MB (myoglobin): involved in, ISS; IBA
- MT3 (metallothionein 3): involved in, ISS
